Organism: Homo sapiens
Source: Harmonizome dataset ENCODE Transcription Factor Targets (part 1 of 4)
Set type: transcription factor
Association: target gene-transcription factor associations by binding of transcription factor near transcription start site of gene
Measurement: transcription factor DNA-binding by ChIP-seq

Genes (10895):
AAAS, AACS, AAGAB, AAK1, AAMDC, AAMP, AANAT, AAR2, AARS1, AARS2, AARSD1, AASDH, AASDHPPT, AATF, ABAT, ABCA11P, ABCA12, ABCA15P, ABCA17P, ABCA2, ABCA3, ABCA5, ABCA7, ABCB10, ABCB4,
ABCB6, ABCB7, ABCB8, ABCC1, ABCC10, ABCC4, ABCC5, ABCD1, ABCD2, ABCD3, ABCD4, ABCE1, ABCF2, ABCF3, ABHD10, ABHD11, ABHD12, ABHD13, ABHD14A, ABHD14A-ACY1, ABHD14B, ABHD15, ABHD17A, ABHD17B, ABHD18,
ABHD2, ABHD3, ABHD4, ABHD5, ABHD6, ABHD8, ABI1, ABI2, ABI3, ABITRAM, ABL1, ABL2, ABLIM2, ABLIM3, ABR, ABRACL, ABRAXAS1, ABRAXAS2, ABT1, ABTB1, ABTB2, ACAA1, ACAA2, ACACA, ACAD10,
ACAD11, ACAD8, ACAD9, ACADM, ACADS, ACADSB, ACADVL, ACAP1, ACAP2, ACAP3, ACAT1, ACAT2, ACBD3, ACBD4, ACBD5, ACBD6, ACCS, ACD, ACER2, ACER3, ACHE, ACIN1, ACKR3, ACLY, ACO1,
ACO2, ACOT13, ACOT2, ACOT4, ACOT7, ACOT8, ACOT9, ACOX1, ACOX3, ACP1, ACP2, ACP5, ACP6, ACRBP, ACSF2, ACSF3, ACSL1, ACSL3, ACSL4, ACSL5, ACSM3, ACSS1, ACSS2, ACTA2, ACTB,
ACTG1, ACTL10, ACTL6A, ACTMAP, ACTN1, ACTN3, ACTN4, ACTR10, ACTR1A, ACTR1B, ACTR2, ACTR3, ACTR3B, ACTR3C, ACTR5, ACTR6, ACTR8, ACTRT3, ACVR1, ACVR1B, ACVR2A, ACVR2B, ACVRL1, ACY1, ACY3,
ACYP1, ACYP2, ADA, ADAM10, ADAM15, ADAM17, ADAM19, ADAM22, ADAM3A, ADAM8, ADAM9, ADAMTS14, ADAMTS3, ADAMTS6, ADAMTS9, ADAMTS9-AS2, ADAMTSL4, ADAMTSL5, ADAR, ADARB1, ADARB2, ADAT1, ADAT2, ADAT3, ADCK1,
ADCK2, ADCK5, ADCY10, ADCY3, ADCY4, ADD1, ADD3, ADGRB3, ADGRD1, ADGRE2, ADGRE3, ADGRE5, ADGRF3, ADGRG1, ADGRG5, ADGRG6, ADGRV1, ADH5, ADHFE1, ADI1, ADIPOR1, ADIPOR2, ADISSP, ADK, ADM,
ADM5, ADNP, ADNP2, ADO, ADORA2A, ADPGK, ADPRH, ADPRM, ADPRS, ADRB1, ADRM1, ADSL, ADSS1, ADSS2, ADTRP, AEBP2, AEN, AFAP1-AS1, AFDN, AFDN-DT, AFF1, AFF3, AFF4, AFG1L, AFG2A,
AFG2B, AFG3L1P, AFG3L2, AFMID, AFTPH, AGA, AGAP11, AGAP3, AGBL2, AGBL3, AGBL5, AGER, AGFG1, AGFG2, AGGF1, AGK, AGL, AGMAT, AGO1, AGO2, AGO3, AGPAT1, AGPAT2, AGPAT3, AGPAT4,
AGPAT5, AGPS, AGRN, AGTPBP1, AGTRAP, AHCTF1, AHCYL1, AHCYL2, AHDC1, AHI1, AHI1-DT, AHNAK, AHR, AHSA1, AHSA2P, AICDA, AIDA, AIFM1, AIFM2, AIG1, AIM2, AIMP1, AIMP2, AIP, AIRIM,
AJM1, AJUBA, AK2, AK3, AK4, AK7, AK8, AK9, AKAP1, AKAP10, AKAP11, AKAP13, AKAP17A, AKAP5, AKAP8, AKAP8L, AKAP9, AKIP1, AKIRIN1, AKIRIN2, AKR1A1, AKR1B1, AKR1B15, AKR1C1, AKR1E2,
AKR7A2, AKT1, AKT1S1, AKT2, AKTIP, ALAD, ALAS1, ALCAM, ALDH16A1, ALDH18A1, ALDH1A2, ALDH1B1, ALDH3A2, ALDH4A1, ALDH5A1, ALDH6A1, ALDH7A1, ALDH9A1, ALDOA, ALDOC, ALG1, ALG10, ALG10B, ALG11, ALG12,
ALG13, ALG14, ALG2, ALG3, ALG5, ALG6, ALG8, ALG9, ALKBH1, ALKBH2, ALKBH3, ALKBH4, ALKBH5, ALKBH6, ALKBH7, ALKBH8, ALMS1, ALOX12P2, ALOX15P1, ALOX5, ALOXE3, ALPK1, ALS2, ALYREF, AMACR,
AMD1, AMDHD1, AMDHD2, AMER1, AMH, AMHR2, AMIGO2, AMIGO3, AMMECR1L, AMN1, AMOT, AMOTL1, AMOTL2, AMPD2, AMT, AMZ2, AMZ2P1, ANAPC1, ANAPC10, ANAPC11, ANAPC13, ANAPC15, ANAPC16, ANAPC2, ANAPC4,
ANAPC5, ANAPC7, ANG, ANGEL1, ANGEL2, ANGPTL6, ANK2, ANKAR, ANKEF1, ANKFY1, ANKHD1, ANKHD1-EIF4EBP3, ANKIB1, ANKLE1, ANKLE2, ANKMY2, ANKRA2, ANKRD10, ANKRD11, ANKRD12, ANKRD13A, ANKRD13B, ANKRD13C, ANKRD13C-DT, ANKRD13D,
ANKRD16, ANKRD17, ANKRD18A, ANKRD18DP, ANKRD24, ANKRD26, ANKRD27, ANKRD28, ANKRD31, ANKRD33B, ANKRD34A, ANKRD36, ANKRD36B, ANKRD37, ANKRD39, ANKRD40, ANKRD42, ANKRD44, ANKRD45, ANKRD46, ANKRD49, ANKRD50, ANKRD52, ANKRD54, ANKS1A,
ANKS3, ANKS6, ANKZF1, ANLN, ANO10, ANO6, ANO8, ANO9, ANP32A, ANP32B, ANP32E, ANTKMT, ANTXR2, ANXA1, ANXA11, ANXA2, ANXA2R, ANXA4, ANXA5, ANXA6, ANXA7, ANXA9, AOC2, AOPEP, AP1AR,
AP1B1, AP1G1, AP1G2, AP1M1, AP1S1, AP1S2, AP1S3, AP2A1, AP2A2, AP2B1, AP2M1, AP2S1, AP3B1, AP3D1, AP3M1, AP3M2, AP3S1, AP3S2, AP4B1, AP4E1, AP4M1, AP4S1, AP5M1, AP5S1, AP5Z1,
APAF1, APBA3, APBB1, APBB1IP, APBB2, APBB3, APC, APEH, APEX1, APEX2, APH1A, APH1B, API5, APIP, APLF, APLP2, APMAP, APOA1, APOBEC3B, APOBEC3C, APOBEC3D, APOBEC3G, APOBEC3H, APOBEC4, APOBR,
APOC1, APOE, APOL2, APOL6, APOLD1, APOM, APOO, APOOL, APP, APPBP2, APPL1, APPL2, APRT, APTX, AQP11, AQP3, AQP8, AQR, ARAF, ARAP1, ARAP2, ARB2A, ARB2BP, ARC, ARCN1,
AREL1, ARF1, ARF3, ARF4, ARF5, ARF6, ARFGAP1, ARFGAP2, ARFGAP3, ARFGEF1, ARFGEF2, ARFIP1, ARFIP2, ARFRP1, ARG2, ARGFXP2, ARGLU1, ARHGAP1, ARHGAP10, ARHGAP11A, ARHGAP11B, ARHGAP12, ARHGAP15, ARHGAP17, ARHGAP18,
ARHGAP19, ARHGAP19-SLIT1, ARHGAP21, ARHGAP22, ARHGAP27P1, ARHGAP30, ARHGAP31, ARHGAP33, ARHGAP4, ARHGAP42, ARHGAP45, ARHGAP5, ARHGAP5-AS1, ARHGAP9, ARHGDIA, ARHGDIB, ARHGEF1, ARHGEF11, ARHGEF12, ARHGEF17, ARHGEF18, ARHGEF2, ARHGEF25, ARHGEF26, ARHGEF26-AS1,
ARHGEF3, ARHGEF39, ARID1A, ARID1B, ARID2, ARID3A, ARID3B, ARID4A, ARID4B, ARID5A, ARID5B, ARIH1, ARIH2, ARIH2OS, ARK2N, ARL1, ARL10, ARL11, ARL13B, ARL14EP, ARL15, ARL16, ARL2, ARL2-SNX15, ARL2BP,
ARL3, ARL4A, ARL5A, ARL5B, ARL6, ARL6IP1, ARL6IP4, ARL6IP5, ARL6IP6, ARL8A, ARL8B, ARMC1, ARMC10, ARMC12, ARMC5, ARMC6, ARMC7, ARMC8, ARMC9, ARMCX2, ARMCX3, ARMCX4, ARMCX5, ARMCX5-GPRASP2, ARMCX6,
ARMH1, ARMH3, ARNT, ARPC1A, ARPC1B, ARPC2, ARPC3, ARPC4, ARPC4-TTLL3, ARPC5, ARPC5L, ARPP19, ARRB1, ARRB2, ARRDC1, ARRDC1-AS1, ARRDC2, ARRDC3, ARSA, ARSB, ARSD, ARSG, ARSK, ART3, ART5,
ARTN, ARV1, ARVCF, ASAH1, ASAH2B, ASAP3, ASB1, ASB16-AS1, ASB2, ASB3, ASB6, ASB7, ASB8, ASCC1, ASCC2, ASCC3, ASCL1, ASCL2, ASF1A, ASF1B, ASH1L, ASH2L, ASIC4, ASL, ASMTL-AS1,
ASNS, ASNSD1, ASPH, ASPHD1, ASPHD2, ASPM, ASPSCR1, ASRGL1, ASTE1, ASTL, ASXL1, ASXL2, ATAD1, ATAD2, ATAD2B, ATAD3A, ATAD3B, ATAD5, ATE1, ATF1, ATF2, ATF3, ATF4, ATF5, ATF6,
ATF6B, ATF7, ATF7IP, ATF7IP2, ATG10, ATG101, ATG12, ATG13, ATG14, ATG16L1, ATG16L2, ATG2A, ATG2B, ATG3, ATG4A, ATG4B, ATG4C, ATG4D, ATG5, ATG7, ATG9A, ATIC, ATL1, ATL2, ATL3,
ATM, ATMIN, ATN1, ATOSA, ATOSB, ATOX1, ATP10D, ATP11A, ATP11B, ATP13A1, ATP13A2, ATP1A1, ATP1A1-AS1, ATP1B1, ATP1B3, ATP2A1, ATP2A2, ATP2A3, ATP2B4, ATP2C1, ATP2C2, ATP5F1A, ATP5F1B, ATP5F1C, ATP5F1D,
ATP5F1E, ATP5IF1, ATP5MC1, ATP5MC2, ATP5MC3, ATP5ME, ATP5MF, ATP5MF-PTCD1, ATP5MG, ATP5MJ, ATP5PB, ATP5PD, ATP5PF, ATP5PO, ATP6AP1, ATP6AP2, ATP6V0A1, ATP6V0A2, ATP6V0B, ATP6V0C, ATP6V0CP3, ATP6V0D1, ATP6V0E1, ATP6V0E2, ATP6V1A,
ATP6V1B2, ATP6V1C1, ATP6V1D, ATP6V1E1, ATP6V1F, ATP6V1G1, ATP6V1G2, ATP6V1H, ATP7A, ATP7B, ATP8A1, ATP8B2, ATP8B3, ATP9A, ATP9B, ATPAF1, ATPAF2, ATPSCKMT, ATR, ATRAID, ATRIP, ATRN, ATRX, ATXN1, ATXN10,
ATXN1L, ATXN2, ATXN2L, ATXN3, ATXN7, ATXN7L1, ATXN7L2, ATXN7L3, ATXN7L3B, AUH, AUNIP, AUP1, AURKA, AURKAIP1, AURKB, AVEN, AVL9, AVPI1, AXDND1, AXIN1, AXL, AZI2, AZIN1, AZIN2, B2M,
B3GALNT1, B3GALNT2, B3GALT4, B3GALT6, B3GAT3, B3GNT1, B3GNT2, B3GNT5, B3GNT7, B3GNT8, B3GNT9, B4GALNT1, B4GALT1, B4GALT2, B4GALT3, B4GALT4, B4GALT5, B4GALT6, B4GALT7, B9D1, B9D2, BABAM1, BABAM2, BACC1, BACH2,
BAD, BAG1, BAG2, BAG3, BAG4, BAG5, BAGE, BAGE2, BAGE3, BAGE4, BAGE5, BAHCC1, BAHD1, BAIAP2, BAIAP2L1, BAIAP3, BAK1, BAMBI, BANF1, BANK1, BANP, BAP1, BARD1, BASP1, BASP1-AS1,
BATF, BATF3, BAX, BAZ1A, BAZ1B, BAZ2A, BAZ2B, BBC3, BBIP1, BBLN, BBOF1, BBS1, BBS10, BBS12, BBS2, BBS4, BBS5, BBS7, BBS9, BBX, BCAM, BCAP29, BCAP31, BCAR1, BCAS2,
BCAS3, BCAS4, BCAT1, BCAT2, BCCIP, BCDIN3D, BCKDHA, BCKDHB, BCKDK, BCL10, BCL11A, BCL11B, BCL2, BCL2A1, BCL2L1, BCL2L10, BCL2L11, BCL2L12, BCL2L13, BCL2L2, BCL2L2-PABPN1, BCL3, BCL6, BCL6B, BCL7A,
BCL7B, BCL7C, BCL9L, BCLAF1, BCOR, BCR, BCS1L, BDNF-AS, BDP1, BECN1, BEND3, BEND6, BEST1, BEST4, BET1, BET1L, BEX4, BFAR, BHLHE40, BICD1, BICD2, BICDL3P, BICRA, BIN2, BIN3,
BIRC2, BIRC3, BIRC5, BIRC6, BIVM, BKGD, BLCAP, BLK, BLM, BLMH, BLNK, BLOC1S1, BLOC1S1-RDH5, BLOC1S2, BLOC1S3, BLOC1S4, BLOC1S5, BLOC1S5-TXNDC5, BLOC1S6, BLTP2, BLVRA, BLVRB, BLZF1, BMAL1, BMAL2,
BMF, BMI1, BMP1, BMP2K, BMPR1A, BMPR2, BMS1, BMS1P4, BNIP1, BNIP2, BNIP3, BNIP3L, BOD1, BOD1L1, BOK, BOK-AS1, BOLA1, BOLA3, BOLA3-DT, BOP1, BORA, BORCS5, BORCS6, BORCS7, BORCS7-ASMT,
BORCS8, BORCS8-MEF2B, BPGM, BPHL, BPNT1, BPNT2, BPTF, BRAF, BRAP, BRAT1, BRCA1, BRCA2, BRCC3, BRD10, BRD3, BRD3OS, BRD8, BRD9, BRF1, BRF2, BRI3, BRI3BP, BRICD5, BRIP1, BRIX1,
BRK1, BRME1, BRMS1, BRMS1L, BROX, BRPF1, BRPF3, BRWD1, BRWD1-AS1, BRWD3, BSCL2, BSDC1, BSG, BST2, BTAF1, BTBD1, BTBD10, BTBD19, BTBD2, BTBD6, BTBD7, BTBD8, BTBD9, BTD, BTF3,
BTF3L4, BTG1, BTG2, BTG3, BTK, BTLA, BTN2A1, BTN2A2, BTN2A3P, BTN3A2, BTRC, BUB1, BUB1B, BUB3, BUD13, BUD31, BYSL, BZW1, BZW2, C10orf71, C10orf88, C10orf95, C11orf21, C11orf24, C11ORF48,
C11orf58, C11orf65, C11orf68, C11orf71, C11orf91, C12orf42, C12orf43, C12orf57, C12orf60, C12orf75, C14orf119, C14orf132, C14orf39, C14orf93, C15orf40, C15orf61, C15orf62, C16orf46, C16orf54, C16orf86, C16orf95, C17orf100, C17orf58, C17orf75, C18ORF21,
C18orf32, C18orf54, C19orf12, C19orf25, C19orf33, C19orf44, C19orf47, C19orf48P, C19orf53, C19orf73, C1D, C1GALT1, C1GALT1C1, C1orf122, C1orf159, C1orf174, C1orf198, C1orf21, C1orf216, C1orf220, C1orf35, C1orf50, C1orf52, C1orf53, C1orf54,
C1orf56, C1orf74, C1QBP, C1RL, C1RL-AS1, C20orf144, C20orf203, C20orf204, C20orf96, C21orf58, C21orf91, C22orf15, C22orf23, C22orf39, C22orf46P, C2CD2, C2CD2L, C2CD3, C2CD4D, C2CD5, C2orf15, C2orf42, C2orf66, C2orf68, C2orf69,
C2orf76, C3orf18, C3orf38, C3orf52, C3orf62, C4orf33, C4orf36, C4orf46, C5AR2, C5orf15, C5orf22, C5orf24, C5orf34, C5orf52, C5orf63, C6orf120, C6orf132, C6orf141, C6orf52, C6orf62, C6orf89, C7orf25, C8G, C8orf33, C8orf44,
C8orf44-SGK3, C8orf76, C8orf82, C9orf163, C9orf40, C9orf43, C9orf72, C9orf78, C9orf85, CA1, CA11, CA12, CA13, CA2, CA5B, CA5BP1, CA8, CAAP1, CAB39, CAB39L, CABIN1, CABLES1, CABLES2, CABYR, CACFD1,
CACNA1E, CACNA2D4, CACNB1, CACNB3, CACNB4, CACTIN, CACUL1, CACYBP, CAD, CADM1, CADPS2, CAGE1, CAHM, CALCOCO1, CALCOCO2, CALCRL, CALHM1, CALHM2, CALHM6, CALM1, CALM2, CALM3, CALN1, CALR, CALR3,
CALU, CAMK1D, CAMK2D, CAMK2G, CAMK4, CAMKK2, CAMKMT, CAMLG, CAMP, CAMSAP1, CAMSAP2, CAMTA1, CAMTA2, CAND1, CAND2, CANT1, CANX, CAP1, CAPG, CAPN1, CAPN10, CAPN15, CAPN5, CAPN7, CAPNS1,
CAPRIN1, CAPRIN2, CAPS2, CAPZA1, CAPZA2, CAPZB, CARD11, CARD19, CARD8, CARD8-AS1, CARD9, CARF, CARHSP1, CARINH, CARM1, CARMIL1, CARMIL2, CARMIL3, CARNMT1, CARS1, CARS2, CASC2, CASC3, CASD1, CASKIN2,
CASP10, CASP2, CASP3, CASP4, CASP6, CASP7, CASP8, CASP8AP2, CASP9, CASS4, CAST, CASTOR1, CASTOR3P, CAT, CATSPER2P1, CATSPER4, CATSPERD, CATSPERE, CATSPERG, CATSPERZ, CAVIN1, CAVIN2, CAVIN3, CBFA2T2, CBFA2T3,
CBFB, CBL, CBLB, CBLL1, CBLN3, CBR1, CBR3, CBR4, CBS, CBX1, CBX2, CBX3, CBX3P2, CBX4, CBX5, CBX6, CBX7, CBX8, CBY1, CBY2, CC2D1A, CC2D1B, CC2D2B, CCAR1, CCAR2,
CCDC102A, CCDC102B, CCDC106, CCDC107, CCDC110, CCDC112, CCDC116, CCDC117, CCDC12, CCDC121, CCDC122, CCDC124, CCDC126, CCDC127, CCDC13, CCDC134, CCDC136, CCDC137, CCDC138, CCDC14, CCDC141, CCDC142, CCDC144BP, CCDC146, CCDC148,
CCDC15, CCDC150, CCDC152, CCDC157, CCDC159, CCDC163, CCDC167, CCDC169, CCDC169-SOHLH2, CCDC170, CCDC171, CCDC174, CCDC18, CCDC180, CCDC186, CCDC191, CCDC22, CCDC24, CCDC25, CCDC28A, CCDC28B, CCDC32, CCDC34, CCDC38, CCDC42,
CCDC43, CCDC47, CCDC50, CCDC51, CCDC57, CCDC59, CCDC6, CCDC61, CCDC62, CCDC66, CCDC69, CCDC7, CCDC71, CCDC71L, CCDC77, CCDC78, CCDC8, CCDC80, CCDC82, CCDC83, CCDC85B, CCDC86, CCDC87, CCDC88A, CCDC88B,
CCDC88C, CCDC89, CCDC9, CCDC90B, CCDC92, CCDC93, CCDC97, CCL22, CCL24, CCL25, CCL3, CCL4, CCL5, CCM2, CCN1, CCN2, CCNA2, CCNB1, CCNB1IP1, CCNB2, CCNC, CCND1, CCND2, CCND3, CCNDBP1,
CCNE1, CCNE2, CCNF, CCNG1, CCNG2, CCNH, CCNI, CCNI2, CCNJ, CCNJL, CCNK, CCNL1, CCNL2, CCNQ, CCNT1, CCNT2, CCNYL1, CCP110, CCPG1, CCR1, CCR10, CCR5, CCR6, CCR7, CCR9,
CCRL2, CCS, CCSAP, CCSER1, CCSER2, CCT2, CCT3, CCT4, CCT5, CCT6A, CCT6A2P, CCT6A3P, CCT6B, CCT7, CCT8, CCZ1, CCZ1B, CD14, CD151, CD164, CD19, CD1D, CD200, CD200R1, CD22,
CD226, CD27, CD274, CD2AP, CD2BP2, CD300A, CD320, CD33, CD37, CD38, CD40, CD44, CD46, CD47, CD48, CD52, CD53, CD55, CD58, CD59, CD5L, CD6, CD63, CD68, CD69,
CD70, CD72, CD74, CD79A, CD79B, CD80, CD81, CD82, CD83, CD84, CD86, CD9, CD99L2, CD99P1, CDADC1, CDAN1, CDC123, CDC14A, CDC16, CDC20, CDC23, CDC25A, CDC25B, CDC25C, CDC26,
CDC27, CDC34, CDC37, CDC37L1, CDC40, CDC42, CDC42BPA, CDC42EP1, CDC42EP2, CDC42EP3, CDC42EP4, CDC42SE1, CDC42SE2, CDC45, CDC50A, CDC50B, CDC5L, CDC6, CDC7, CDC73, CDCA2, CDCA3, CDCA4, CDCA5, CDCA7,
CDCA7L, CDCA8, CDH1, CDH17, CDH24, CDHR2, CDIN1, CDIP1, CDIPT, CDK1, CDK10, CDK11A, CDK11B, CDK12, CDK13, CDK14, CDK16, CDK17, CDK19, CDK2, CDK2AP2, CDK4, CDK5, CDK5R1, CDK5RAP1,
CDK5RAP2, CDK5RAP3, CDK6, CDK7, CDK8, CDK9, CDKAL1, CDKL1, CDKL3, CDKL5, CDKN1A, CDKN1B, CDKN1C, CDKN2A, CDKN2AIP, CDKN2B, CDKN2B-AS1, CDKN2C, CDKN2D, CDKN3, CDNF, CDON, CDPF1, CDR2, CDR2L,
CDS2, CDT1, CDV3, CEACAM1, CEACAM21, CEBPA, CEBPB, CEBPD, CEBPE, CEBPG, CEBPZ, CEL, CELF1, CELF3, CELSR3, CEMIP2, CEMP1, CENATAC, CEND1, CENPA, CENPB, CENPBD1P, CENPC, CENPE, CENPF,
CENPH, CENPI, CENPK, CENPL, CENPM, CENPN, CENPO, CENPP, CENPQ, CENPS, CENPS-CORT, CENPT, CENPU, CENPV, CENPW, CEP104, CEP120, CEP131, CEP135, CEP15, CEP152, CEP162, CEP164, CEP170, CEP19,
CEP192, CEP20, CEP250, CEP290, CEP295, CEP350, CEP41, CEP43, CEP44, CEP55, CEP57, CEP57L1, CEP63, CEP68, CEP70, CEP76, CEP78, CEP83, CEP85, CEP85L, CEP89, CEP95, CEP97, CEPT1, CERCAM,
CERS2, CERS4, CERS5, CERS6, CERT1, CES2, CETN2, CETN3, CETN4P, CFAP119, CFAP184, CFAP20, CFAP206, CFAP20DC, CFAP210, CFAP221, CFAP263, CFAP276, CFAP298, CFAP36, CFAP410, CFAP418, CFAP52, CFAP53, CFAP57,
CFAP58, CFAP61, CFAP68, CFAP69, CFAP70, CFAP97, CFAP97D1, CFD, CFDP1, CFH, CFL1, CFL1P1, CFL2, CFLAR, CFLAR-AS1, CFP, CGAS, CGGBP1, CGN, CGRRF1, CHAC1, CHAC2, CHAF1A, CHAF1B, CHAMP1,
CHCHD1, CHCHD10, CHCHD2, CHCHD3, CHCHD4, CHCHD5, CHCHD7, CHCT1, CHD1, CHD1L, CHD2, CHD3, CHD4, CHD6, CHD8, CHD9, CHEK1, CHEK2, CHERP, CHFR, CHIC2, CHKA, CHKB, CHKB-CPT1B, CHLSN,
CHM, CHMP1A, CHMP1B, CHMP2A, CHMP2B, CHMP3, CHMP4A, CHMP4B, CHMP4C, CHMP5, CHMP6, CHMP7, CHORDC1, CHP1, CHPF, CHPF2, CHPT1, CHRAC1, CHRNA5, CHRNA6, CHST10, CHST11, CHST12, CHST14, CHST15,
CHST2, CHST7, CHST8, CHSY1, CHTF18, CHTF8, CHTOP, CHUK, CHURC1, CHURC1-FNTB, CIAO1, CIAO2A, CIAO2B, CIAO3, CIAPIN1, CIART, CIB1, CIB2, CIBAR1, CIBAR1-DT, CIC, CIDECP1, CIITA, CILK1, CIMAP1B,
CINP, CIP2A, CIPC, CIRBP, CIRBP-AS1, CIRSR, CISD1, CISD2, CISD3, CISH, CIT, CITED2, CITED4, CIZ1, CKAP2, CKAP2L, CKAP5, CKB, CKLF, CKLF-CMTM1, CKS1B, CKS2, CLASP1, CLASP2, CLASRP,
CLBA1, CLCC1, CLCF1, CLCN2, CLCN3, CLCN4, CLCN5, CLCN6, CLCN7, CLDN1, CLDN12, CLDN14, CLDN3, CLDN4, CLDN6, CLDN7, CLDN9, CLDND1, CLDND2, CLEC11A, CLEC16A, CLEC17A, CLEC2D, CLEC7A, CLECL1,
CLGN, CLHC1, CLIC2, CLIC3, CLIC4, CLIC6, CLINT1, CLIP1, CLIP2, CLIP4, CLK1, CLK2, CLK4, CLMB, CLMN, CLN3, CLN5, CLN6, CLN8, CLNK, CLNS1A, CLOCK, CLP1, CLPB, CLPP,
CLPTM1, CLPTM1L, CLPX, CLSPN, CLSTN1, CLSTN3, CLTA, CLTB, CLTC, CLUH, CLUHP3, CLYBL, CMAHP, CMAS, CMBL, CMC1, CMC2, CMC4, CMKLR1, CMPK1, CMSS1, CMTM3, CMTM4, CMTM6, CMTR1,
CMTR2, CMYA5, CNBP, CNDP2, CNEP1R1, CNIH1, CNIH2, CNIH4, CNKSR3, CNN2, CNN3, CNNM1, CNNM2, CNNM3, CNNM4, CNOT1, CNOT10, CNOT11, CNOT12, CNOT2, CNOT3, CNOT4, CNOT6, CNOT6L, CNOT7,
CNOT8, CNOT9, CNP, CNPPD1, CNPY2, CNPY3, CNPY4, CNR1, CNR2, CNST, CNTD1, CNTNAP1, CNTROB, COA1, COA3, COA4, COA5, COA6, COA7, COA8, COASY, COBLL1, COCH, COG1, COG2,
COG3, COG4, COG5, COG6, COG7, COG8, COIL, COL19A1, COL5A3, COL6A4P1, COL6A5, COL9A2, COLEC11, COLGALT1, COLGALT2, COMMD1, COMMD10, COMMD2, COMMD3, COMMD3-BMI1, COMMD4, COMMD5, COMMD6, COMMD8, COMMD9,
COMT, COMTD1, COP1, COPA, COPB1, COPB2, COPE, COPG1, COPG2, COPRS, COPS2, COPS3, COPS4, COPS5, COPS6, COPS7A, COPS7B, COPS8, COPS9, COPZ1, COQ10A, COQ10B, COQ2, COQ3, COQ4,
COQ5, COQ6, COQ7, COQ8A, COQ8B, COQ9, CORIN, CORO1A, CORO1B, CORO1C, CORO2A, CORO7, CORO7-PAM16, COTL1, COX10, COX11, COX14, COX15, COX16, COX17, COX18, COX19, COX20, COX4I1, COX5A,
COX5B, COX6A1, COX6B1, COX6C, COX7A2, COX7A2L, COX7B, COX7C, COX8A, COXFA4, COXFA4L2, CPAP, CPD, CPEB2, CPEB3, CPEB4, CPED1, CPLANE1, CPLANE2, CPLX2, CPNE1, CPNE3, CPNE7, CPNE8, CPNE9,
CPOX, CPPED1, CPQ, CPS1, CPSF1, CPSF2, CPSF3, CPSF4, CPSF6, CPSF7, CPT1B, CPT1C, CPT2, CPTP, CPXM1, CR1, CR1L, CR2, CRABP2, CRACR2A, CRACR2B, CRADD, CRAT, CRBN, CRCP,
CREB1, CREB3, CREB3L1, CREB3L2, CREB3L4, CREBBP, CREBL2, CREBRF, CREBZF, CREG1, CRELD1, CRELD2, CREM, CRIM1, CRIP1, CRIPT, CRISP3, CRISPLD2, CRK, CRKL, CRLF2, CRLF3, CRLS1, CRNDE, CROT,
CRPPA, CRTAP, CRTC1, CRTC2, CRTC3, CRY1, CRY2, CRYAB, CRYBB2P1, CRYBG1, CRYL1, CRYM, CRYZ, CRYZL1, CS, CSAD, CSDE1, CSE1L, CSF1, CSGALNACT2, CSK, CSKMT, CSNK1A1, CSNK1D, CSNK1E,
CSNK1G1, CSNK1G2, CSNK1G3, CSNK2A1, CSPP1, CSRNP1, CSRNP2, CSRP1, CST3, CSTB, CSTF1, CSTF2, CSTF2T, CSTF3, CSTPP1, CT62, CT83, CTBP1, CTBP1-DT, CTBP2, CTBS, CTC1, CTCF, CTCFL, CTDNEP1,
CTDP1, CTDSP1, CTDSP2, CTDSPL, CTDSPL2, CTF1, CTH, CTNNA1, CTNNAL1, CTNNB1, CTNNBIP1, CTNNBL1, CTNND1, CTNND2, CTNS, CTPS1, CTPS2, CTR9, CTRL, CTSA, CTSB, CTSC, CTSD, CTSH, CTSL,
CTSO, CTSS, CTSW, CTSZ, CTTN, CTTNBP2NL, CTU1, CTU2, CTXN1, CUEDC1, CUEDC2, CUL1, CUL2, CUL3, CUL4A, CUL5, CUL7, CUL9, CUTA, CUTC, CUX1, CWC15, CWC22, CWC25, CWC27,
CWF19L1, CWF19L2, CXCL2, CXCL3, CXCR3, CXCR4, CXCR5, CXorf38, CXorf58, CXXC1, CXXC4, CXXC5, CYB561, CYB561A3, CYB561D1, CYB561D2, CYB5A, CYB5B, CYB5D1, CYB5D2, CYB5R1, CYB5R2, CYB5R3, CYB5R4, CYB5R5,
CYBA, CYBB, CYBC1, CYBRD1, CYC1, CYCS, CYFIP1, CYFIP2, CYLD, CYP1B1, CYP20A1, CYP26A1, CYP27B1, CYP2R1, CYP2U1, CYP3A5, CYP46A1, CYP4V2, CYP51A1, CYP7B1, CYREN, CYRIA, CYRIB, CYS1, CYSRT1,
CYSTM1, CYTH1, CYTH2, CYTH3, CYTH4, CYTIP, CYTOR, CZIB, D2HGDH, DAAM1, DAB2, DACT3, DAD1, DAG1, DAGLB, DALRD3, DANCR, DAP, DAP3, DAPK1, DAPK3, DAPP1, DARS1, DARS2, DAZAP1,
DAZAP2, DBF4, DBF4B, DBI, DBIL5P, DBN1, DBNDD1, DBNDD2, DBNL, DBP, DBR1, DBT, DCAF10, DCAF11, DCAF12, DCAF13, DCAF15, DCAF16, DCAF17, DCAF4, DCAF5, DCAF6, DCAF7, DCAF8, DCAKD,
DCBLD1, DCBLD2, DCDC1, DCK, DCLRE1A, DCLRE1B, DCLRE1C, DCP1A, DCP1B, DCP2, DCPH1, DCPS, DCTD, DCTN1, DCTN2, DCTN3, DCTN4, DCTN5, DCTN6, DCTPP1, DCUN1D1, DCUN1D2, DCUN1D3, DCUN1D4, DCUN1D5,
DCXR, DDA1, DDAH1, DDAH2, DDB1, DDB2, DDHD1, DDHD2, DDI2, DDIAS, DDIT3, DDIT4, DDN, DDOST, DDR2, DDRGK1, DDX1, DDX10, DDX11, DDX11L2, DDX12P, DDX17, DDX18, DDX19A, DDX19B,
DDX20, DDX21, DDX23, DDX24, DDX25, DDX27, DDX28, DDX31, DDX39A, DDX39B, DDX3X, DDX41, DDX42, DDX46, DDX47, DDX49, DDX5, DDX50, DDX51, DDX52, DDX54, DDX55, DDX56, DDX59, DDX6,
DDX60, DEAF1, DECR1, DECR2, DEDD, DEDD2, DEF6, DEF8, DEFB133, DEGS1, DEK, DELE1, DEMA1, DENND10, DENND10P1, DENND1A, DENND1B, DENND1C, DENND2B, DENND2D, DENND3, DENND4A, DENND4B, DENND5A, DENND5B,
DENND6A, DENND6B, DENR, DEPDC1, DEPDC1B, DEPDC4, DEPDC5, DEPDC7, DEPP1, DEPTOR, DERA, DERL1, DERL2, DERL3, DESI1, DESI2, DET1, DEUP1, DEXI, DFFA, DFFB, DGAT1, DGAT2, DGCR2, DGCR6,
DGCR6L, DGCR8, DGKA, DGKD, DGKE, DGKG, DGKH, DGLUCY, DGUOK, DHCR24, DHCR7, DHDDS, DHFR, DHFR2, DHODH, DHPS, DHRS1, DHRS11, DHRS12, DHRS13, DHRS2, DHRS3, DHRS4, DHRS4-AS1, DHRS4L1,
DHRS7, DHRS7B, DHRSX, DHTKD1, DHX15, DHX29, DHX30, DHX33, DHX34, DHX35, DHX36, DHX37, DHX38, DHX40, DHX57, DHX58, DHX8, DHX9, DIABLO, DIAPH1, DIAPH2, DIAPH3, DICER1, DICER1-AS1, DIDO1,
DIMT1, DIP2A, DIP2B, DIPK1A, DIPK2A, DIS3, DIS3L, DIS3L2, DISP1, DISP3, DKC1, DKK1, DKKL1, DLAT, DLD, DLEU1, DLEU2, DLG1, DLG2, DLG4, DLGAP4, DLGAP5, DLL4, DLST, DLX1,
DLX4, DMAC1, DMAC2, DMAC2L, DMAP1, DMC1, DMPK, DMRTA1, DMTF1, DMWD, DMXL1, DMXL2, DNA2, DNAAF1, DNAAF19, DNAAF2, DNAAF5, DNAAF6, DNAAF8, DNAH10, DNAH14, DNAH3, DNAH7, DNAI7, DNAJA1,
DNAJA2, DNAJA3, DNAJB1, DNAJB11, DNAJB12, DNAJB14, DNAJB2, DNAJB4, DNAJB5, DNAJB6, DNAJB9, DNAJC1, DNAJC10, DNAJC11, DNAJC12, DNAJC13, DNAJC14, DNAJC15, DNAJC16, DNAJC17, DNAJC18, DNAJC19, DNAJC2, DNAJC21, DNAJC22,
DNAJC24, DNAJC25, DNAJC25-GNG10, DNAJC27, DNAJC27-AS1, DNAJC28, DNAJC3, DNAJC30, DNAJC4, DNAJC5, DNAJC6, DNAJC7, DNAJC8, DNAJC9, DNAJC9-AS1, DNAL1, DNAL4, DNASE1L1, DNASE1L2, DNASE1L3, DNASE2, DNLZ, DNM1, DNM1L, DNM2,
DNMBP, DNMT1, DNMT3A, DNMT3B, DNPEP, DNPH1, DNTTIP1, DNTTIP2, DOC2GP, DOCK1, DOCK10, DOCK11, DOCK2, DOCK4, DOCK7, DOCK8, DOCK8-AS1, DOCK9, DOHH, DOK1, DOK2, DOK3, DOLK, DOLPP1, DONSON,
DOP1A, DORIP1, DOT1L, DPAGT1, DPCD, DPF2, DPF3, DPH1, DPH2, DPH3, DPH5, DPH6, DPH7, DPM1, DPM2, DPM3, DPP3, DPP4, DPP7, DPP8, DPP9, DPY19L1, DPY19L2P2, DPY19L3, DPY19L4,
DPY30, DPYD, DQX1, DR1, DRAM1, DRAM2, DRAP1, DRC10, DRC3, DRC4, DRC5, DRC8, DRC9, DRG1, DRG2, DROSHA, DSC2, DSCAM-AS1, DSCC1, DSCR4, DSCR8, DSCR9, DSE, DSG2, DSN1,
DSP, DSTN, DSTYK, DTD1, DTD2, DTL, DTNB, DTNBP1, DTWD1, DTWD2, DTX3L, DTX4, DTYMK, DUS1L, DUS2, DUS3L, DUS4L, DUSP1, DUSP10, DUSP11, DUSP12, DUSP13B, DUSP14, DUSP16, DUSP18,
DUSP19, DUSP2, DUSP22, DUSP28, DUSP3, DUSP4, DUSP5, DUSP6, DUSP7, DUT, DVL1, DVL2, DVL3, DXO, DYM, DYNC1H1, DYNC1I2, DYNC1LI1, DYNC1LI2, DYNC2H1, DYNC2LI1, DYNLL1, DYNLL2, DYNLRB1, DYNLRB2,
DYNLT1, DYNLT2, DYNLT2B, DYNLT4, DYRK1A, DYRK1B, DYRK2, DYRK3, DZANK1, DZIP3, E2F1, E2F2, E2F3, E2F4, E2F5, E2F6, E2F7, E2F8, E4F1, EAF1, EAF2, EAPP, EARS2, EBAG9, EBF1,
EBI3, EBNA1BP2, EBP, EBPL, ECD, ECE1, ECE2, ECH1, ECHDC1, ECHDC2, ECHDC3, ECHS1, ECI1, ECI2, ECM1, ECPAS, ECSIT, EDARADD, EDC3, EDC4, EDEM1, EDEM2, EDEM3, EDF1, EDN1,
EDN2, EDRF1, EEA1, EED, EEF1A1, EEF1A2, EEF1AKMT1, EEF1AKMT2, EEF1AKMT3, EEF1B2, EEF1D, EEF1E1, EEF1E1-BLOC1S5, EEF1G, EEF2, EEF2K, EEF2KMT, EEFSEC, EEIG1, EEIG2, EFCAB11, EFCAB12, EFCAB13, EFCAB14, EFCAB6

Set: PML
promyelocytic leukemia. The protein encoded by this gene is a member of the tripartite motif (TRIM) family. The TRIM motif includes three zinc-binding domains, a RING, a B-box type 1 and a B-box type 2, and a coiled-coil region. This phosphoprotein localizes to nuclear bodies where it functions as a transcription factor and tumor suppressor. Its expression is cell-cycle related and it regulates the p53 response to oncogenic signals. The gene is often involved in the translocation with the retinoic acid receptor alpha gene associated with acute promyelocytic leukemia (APL). Extensive alternative splicing of this gene results in several variations of the protein's central and C-terminal regions; all variants encode the same N-terminus. Alternatively spliced transcript variants encoding different isoforms have been identified. [provided by RefSeq, Jul 2008] (NCBI Entrez Gene Database, 5371)
Link: http://www.ncbi.nlm.nih.gov/gene/5371
